GO term: positive regulation of semaphorin-plexin signaling pathway
Species: Rattus norvegicus
Database: Gene Ontology annotations
Description: Any process that activates or increases the frequency, rate or extent of semaphorin-plexin signaling pathway.
Identifier: GO:2001262
Synonyms: positive regulation of semaphorin-plexin signalling pathway
Parent terms: is a positive regulation of signal transduction; is a regulation of semaphorin-plexin signaling pathway
Regulates: positively regulates semaphorin-plexin signaling pathway
Aspect: biological process
Evidence codes: IEA electronic annotation; ISO sequence orthology

Genes annotated directly (1):
- Hand2 (heart and neural crest derivatives expressed 2): involved in, IEA; ISO
